Organism: Mus musculus
Source: Gene Ontology annotations
Aspect: biological process
Evidence codes: ISO sequence orthology

Genes annotated directly (1):
- Ntmt2 (N-terminal Xaa-Pro-Lys N-methyltransferase 2): involved in, ISO

Further genes annotated to more specific terms (2):
Gnmt, Ntmt1

GO term: N-terminal protein amino acid methylation
The methylation of the N-terminal amino acid of a protein.
Identifier: GO:0006480
Parent terms: is a protein methylation; is a N-terminal protein amino acid modification
Child terms with annotated genes: N-terminal peptidyl-glycine methylation (2)
